mitochondrial complex IV deficiency nuclear type 12
Drosophila melanogaster, Alliance of Genome Resources disease annotations

A COX deficiency, benign infantile mitochondrial myopathy that has material basis in homozygous mutation in the PET100 gene on chromosome 19p13.2.

Identifier: DOID:0070498
Synonyms: MC4DN12; PET100-RELATED CONDITION
Parent terms: is a autosomal recessive disease; is a COX deficiency, benign infantile mitochondrial myopathy
Evidence codes: IEA electronic annotation

Associated genes (1):
- CG14483 (uncharacterized protein): implicated via orthology, IEA based on PET100 (Hsa)
